Set: 19249242-Table2
Species: Homo sapiens
Database: Harmonizome dataset GeneSigDB Published Gene Signatures
Study: PMID:19249242
Link: http://genesigdb.org/genesigdb/signaturedetail.jsp?signatureId=19249242-Table2
Set type: PubMedID
Association: gene-PubMedID associations by PubMedID of publication reporting gene signature
Measurement: association by data aggregation

Genes (67):
ANLN, ASPM, ASPN, ATAD2, BCAS1, BMPR1B, BST2, BUB1, CCDC167, CCNA2, CCNB1, CCNE2, CDK1, CDKN3, CEACAM5, CENPE, CENPF, CENPU, CFB, CKS1B, CKS2, CTHRC1, CXCL9, DLGAP5, FN1,
GINS1, GPRC5A, H2BC12, H4C15, IFI27, IFI44L, IFIT1, IFITM1, ISG15, KIF14, KIF18A, KIF20A, KIF23, KIF4A, MKI67, MND1, NAT1, NCAPG, NDC80, NDUFAF6, NEK2, NELL2, NET1, NPNT, NUF2,
NUSAP1, NVL, PRC1, PTTG1, REPS2, RRP15, S100P, SCD, SGO1, SPC25, STMN1, SULF1, TOP2A, TPX2, TUFT1, UBE2C, UBE2T
